decreased transcription from CDRE promoter in response to micafungin
Schizosaccharomyces pombe, PomBase single-locus phenotype annotations

A cellular process phenotype observed in the vegetative growth phase of the life cycle in which transcription from a calcineurin-dependent response element (CDRE)-containing promoter is decreased during a cellular response to micafungin.

Identifier: FYPO:0004480
Synonyms: decreased transcription from CDRE promoter during cellular response to micafungin; decreased transcription from CDRE promoter in response to micafungin during vegetative growth; reduced transcription from CDRE promoter in response to micafungin
Parent terms: is a decreased transcription from RNA polymerase II promoter during vegetative growth

Genes whose perturbation gives this phenotype (6):
- cch1 (calcium channel protein Cch1): cch1delta (deletion, reporter gene assay) PMID:16928959
- pck2 (protein kinase C Pck2): pck2delta (deletion, reporter gene assay) PMID:16928959
- mkh1 (MEK kinase (MEKK) Mkh1): mkh1delta (deletion, reporter gene assay) PMID:16928959
- pmk1 (MAP kinase Pmk1): pmk1delta (deletion, reporter gene assay) PMID:16928959
- yam8 (plasma membrane stretch-activated calcium ion channel Yam8): yam8delta (deletion, reporter gene assay) PMID:16928959
- pek1 (MAP kinase kinase Pek1): pek1delta (deletion, reporter gene assay) PMID:16928959
